non-membrane spanning protein tyrosine phosphatase activity
Homo sapiens, Harmonizome dataset GO Molecular Function Annotations

Catalysis of the reaction: non-membrane spanning protein tyrosine phosphate + H2O = non-membrane spanning protein tyrosine + phosphate. (Gene Ontology, GO_0004726)

Link: http://amigo.geneontology.org/amigo/term/GO:0004726
Set type: molecular function
Association: gene-molecular function associations from curated gene annotations
Measurement: association by literature curation

Genes (7):
- ACP1 (acid phosphatase 1)
- DUSP1 (dual specificity phosphatase 1)
- PTPN11 (protein tyrosine phosphatase non-receptor type 11)
- PTPN12 (protein tyrosine phosphatase non-receptor type 12)
- PTPN18 (protein tyrosine phosphatase non-receptor type 18)
- PTPN4 (protein tyrosine phosphatase non-receptor type 4)
- PTPN9 (protein tyrosine phosphatase non-receptor type 9)
